Organism: Homo sapiens
Source: Rat Genome Database disease ontology annotations
Evidence codes: IAGP association of genotype and phenotype

Genes annotated directly (1):
- RIPK1 (receptor interacting serine/threonine kinase 1): IAGP from ClinVar; IAGP from OMIM; IAGP from ClinVar PMID:25741868; 1 more

Disease: immunodeficiency 57
A primary immunodeficiency disease characterized by recurrent infections starting in the first year of life, lymphopenia, altered production of various cytokines, inflammatory polyarthritis, and chronic active inflammation of the digestive tract that has material basis in homozygous or compound heterozygous mutation in the RIPK1 gene on chromosome 6p25.2.
Identifier: DOID:0111952
Synonyms: IMD57; immune dysregulation-inflammatory bowel disease-arthritis-recurrent infections-lymphopenia syndrome; immune dysregulation-inflammatory bowel disease-arthritis-recurrent infections syndrome; immunodeficiency 57 with autoinflammation
Parent terms: is a autosomal recessive disease; is a primary immunodeficiency disease
